Organism: Mus musculus
Source: miEAA, miRWalk GO mature

microRNAs (15):
- mmu-miR-320-3p
- mmu-miR-101a-3p
- mmu-miR-136-5p
- mmu-miR-26a-5p
- mmu-miR-297a-5p
- mmu-miR-199a-3p
- mmu-miR-362-5p
- mmu-mir-132
- mmu-miR-24-3p
- mmu-miR-34b-5p
- mmu-miR-204-5p
- mmu-miR-9-5p
- mmu-miR-7b-5p
- mmu-miR-212-3p
- mmu-miR-132-3p

microRNA set: GO0031915 positive regulation of synaptic plasticity
